Regulator (lncRNA or gene): LINC-PINT (long independently transcribed non-coding RNA, p53 induced transcript)
Species: Homo sapiens
Database: LncTarD

Positively regulated targets (3):
- HMOX1 (heme oxygenase 1): Acute lymphocytic leukemia, chemoresistance(+);cell viability(-);cell proliferation(-); PMID 29560114
- PDCD4 (programmed cell death 4): Non-small cell lung cancer, ceRNA(miR-208a-3p), cell proliferation(+);cell migration(+);cell invasion(+);cell cycle(+);tumorigenesis(+); PMID 31010333
- PTCH1 (patched 1): Laryngeal carcinoma, ceRNA(miR-425-5p), cell proliferation(+);chemoresistance(-);cell viability(+);apoptosis process(-);cell stemness(+); PMID 31131448

Negatively regulated targets (6):
- miRNA-21: Osteosarcoma, cell proliferation(-);cell invasion(-);cell migration(-); PMID 31070482
- HIF1A (hypoxia inducible factor 1 subunit alpha): Gastric cancer, cell proliferation(+);tumor growth(+); PMID 31524232
- miR-524-5p: Osteosarcoma, sponge, cell proliferation(-);apoptosis process(-); PMID 32375449
- MIR21 (microRNA 21): Gastric cancer, cell proliferation(-);cell invasion(-);cell migration(-); PMID 30569513
- MIR543 (microRNA 543): Esophageal cancer, sponge, cell proliferation(+);cell migration(+); PMID 31464068
- miR-576-5p: Esophageal cancer, sponge, cell proliferation(+);cell migration(+); PMID 31464068
